resistance to enzymatic treatment: normal
Candida albicans SC5314, Candida Genome Database phenotype annotations

The level of resistance to treatment with enzymes.

Genes whose perturbation gives this phenotype (1):
- SET1 (histone methyltransferase): null, homozygous diploid, classical genetics, zymolyase PMID:16629671
